Disease: autosomal recessive intellectual developmental disorder 67
Species: Xenopus laevis
Database: Alliance of Genome Resources disease annotations
Description: An autosomal recessive intellectual developmental disorder that has material basis in homozygous mutation or compound heterozygous mutation in the EIF3F gene on chromosome 11p15.
Identifier: DOID:0081228
Synonyms: EIF3F-RELATED CONDITION; Mental Retardation, Autosomal Recessive 67; MRT67
Parent terms: is a autosomal recessive intellectual developmental disorder
Evidence codes: IEA electronic annotation

Associated genes (2):
- eif3f.S (eukaryotic translation initiation factor 3 subunit F S homeolog): implicated via orthology, IEA based on EIF3F (Hsa)
- eif3f.L (eukaryotic translation initiation factor 3 subunit F L homeolog): implicated via orthology, IEA based on EIF3F (Hsa)
